GO term: holocytochrome-c synthase activity
Species: Macaca mulatta
Database: Gene Ontology annotations
Description: Catalysis of the reaction: holocytochrome c = apocytochrome c + heme.
Identifier: GO:0004408
Parent terms: is a carbon-sulfur lyase activity; is a catalytic activity, acting on a protein
Aspect: molecular function
Evidence codes: IBA biological aspect of ancestor; IEA electronic annotation

Genes annotated directly (1):
- HCCS (holocytochrome c synthase): enables, IBA; IEA
